GO term: regulation of cell size
Species: Xenopus laevis
Database: Gene Ontology annotations
Description: Any process that modulates the size of a cell.
Identifier: GO:0008361
Synonyms: cell size control
Parent terms: is a regulation of cellular component size
Child terms with annotated genes: cell volume homeostasis (6); regulation of extent of cell growth (6)
Aspect: biological process
Evidence codes: IEA electronic annotation; ISS sequence or structural similarity

Genes annotated directly (2):
- lamtor5.S (late endosomal/lysosomal adaptor, MAPK and MTOR activator 5 S homeolog): acts upstream of or within, ISS
- mtor.L (mechanistic target of rapamycin kinase L homeolog): acts upstream of or within, IEA

Further genes annotated to more specific terms (12):
- wnk3.S (WNK lysine deficient protein kinase 3 S homeolog)
- aqp4.L (aquaporin 4 L homeolog)
- plxna3.L (plexin A3 L homeolog)
- plxna4.L (plexin A4 L homeolog)
- cdh2.L (cadherin 2 L homeolog)
- XB5993457.S (provisional ortholog of aquaporin 4 S homeolog)
- jup.S (junction plakoglobin S homeolog)
- fgf13.L (fibroblast growth factor 13 L homeolog)
- clns1a.L (chloride channel, nucleotide-sensitive, 1A L homeolog)
- lrrc8e.L (leucine rich repeat containing 8 VRAC subunit E L homeolog)
- clns1a.S (chloride channel, nucleotide-sensitive, 1A S homeolog)
- plxna4.S (plexin A4 S homeolog)
